Organism: Rattus norvegicus
Source: Gene Ontology annotations
Aspect: cellular component
Evidence codes: IBA biological aspect of ancestor; IEA electronic annotation; ISO sequence orthology; ISS sequence or structural similarity

Genes annotated directly (9):
- Mapkap1 (MAPK associated protein 1): part of, ISS; IBA; ISO
- Mlst8 (MTOR associated protein MLST8): part of, IEA; ISS; IBA; ISO
- Mtor (mechanistic target of rapamycin kinase): part of, ISS; IBA; ISO
- Prr5 (proline rich 5): part of, IBA; ISO
- Prr5l (proline rich 5 like): part of, ISS; IBA; ISO
- Rictor (RPTOR independent companion of MTOR, complex 2): part of, IEA; IBA; ISO
- Sesn2 (sestrin 2): colocalizes with, IEA | part of, ISO
- Sesn3 (sestrin 3): part of, ISO
- Tti1 (TELO2 interacting protein 1): part of, IEA; ISO

Shown not to apply (1):
- Mapkap1 : part of, ISO

GO term: TORC2 complex
A protein complex that contains at least TOR (target of rapamycin) and Rictor (rapamycin-insensitive companion of TOR), or orthologs of, in complex with other signaling components. Mediates the phosphorylation and activation of PKB (also called AKT). In Saccharomyces, the complex contains Avo1p, Avo2p, Tsc11p, Lst8p, Bit61p, Slm1p, Slm2p, and Tor2p.
Identifier: GO:0031932
Synonyms: rapamycin and nutrient-insensitive TOR complex; TOR complex 2; TORC 2 complex; TORC2
Parent terms: is a TOR complex
